aggressive periodontitis; chronic periodontitis; periodontitis, juvenile
Homo sapiens, Harmonizome dataset GAD Gene-Disease Associations

disease cluster belonging to disease group infection (Genetic Association Database)

Set type: disease
Association: gene-disease associations curated from genetic association studies
Measurement: genetic association by data aggregation from genome-wide association and other genetic association studies

Genes (7):
- FCGR2A (Fc gamma receptor IIa)
- FCGR3A (Fc gamma receptor IIIa)
- FCGR3B (Fc gamma receptor IIIb)
- IL13 (interleukin 13)
- MPO (myeloperoxidase)
- PTGS2 (prostaglandin-endoperoxide synthase 2)
- TLR2 (toll like receptor 2)
